microtubule binding (GO:0008017)
Homo sapiens, miEAA, GO Annotations indirect mature

microRNAs (1711):
hsa-let-7a-2-3p hsa-let-7a-5p hsa-let-7b-5p hsa-let-7c-3p hsa-let-7c-5p hsa-let-7d-3p hsa-let-7d-5p hsa-let-7e-3p hsa-let-7e-5p hsa-let-7f-2-3p hsa-let-7f-5p hsa-let-7g-3p hsa-let-7g-5p hsa-let-7i-5p hsa-miR-1-3p hsa-miR-100-5p hsa-miR-101-3p hsa-miR-101-5p hsa-miR-103a-2-5p hsa-miR-103a-3p hsa-miR-105-5p hsa-miR-106a-5p hsa-miR-106b-3p hsa-miR-106b-5p hsa-miR-107
hsa-miR-10a-5p hsa-miR-10b-3p hsa-miR-10b-5p hsa-miR-1178-3p hsa-miR-1179 hsa-miR-1180-3p hsa-miR-1183 hsa-miR-1185-1-3p hsa-miR-1185-2-3p hsa-miR-1193 hsa-miR-1199-5p hsa-miR-1203 hsa-miR-1204 hsa-miR-1205 hsa-miR-1206 hsa-miR-1207-3p hsa-miR-1207-5p hsa-miR-1208 hsa-miR-122-5p hsa-miR-1224-3p hsa-miR-1225-3p hsa-miR-1225-5p hsa-miR-1226-3p hsa-miR-1226-5p hsa-miR-1227-3p
hsa-miR-1228-3p hsa-miR-1229-3p hsa-miR-1229-5p hsa-miR-122b-3p hsa-miR-122b-5p hsa-miR-1231 hsa-miR-1233-3p hsa-miR-1233-5p hsa-miR-1234-3p hsa-miR-1236-3p hsa-miR-1236-5p hsa-miR-1237-3p hsa-miR-1237-5p hsa-miR-1238-3p hsa-miR-1238-5p hsa-miR-124-3p hsa-miR-1243 hsa-miR-1245a hsa-miR-1245b-3p hsa-miR-1247-3p hsa-miR-1248 hsa-miR-1249-5p hsa-miR-1250-3p hsa-miR-1250-5p hsa-miR-1251-3p
hsa-miR-1251-5p hsa-miR-1252-3p hsa-miR-1252-5p hsa-miR-1253 hsa-miR-1255a hsa-miR-1255b-5p hsa-miR-1256 hsa-miR-1257 hsa-miR-125a-3p hsa-miR-125a-5p hsa-miR-125b-1-3p hsa-miR-125b-2-3p hsa-miR-125b-5p hsa-miR-126-5p hsa-miR-1260a hsa-miR-1260b hsa-miR-1263 hsa-miR-1265 hsa-miR-1267 hsa-miR-127-5p hsa-miR-1270 hsa-miR-1271-3p hsa-miR-1272 hsa-miR-1273c hsa-miR-1273h-5p
hsa-miR-1275 hsa-miR-1276 hsa-miR-1277-5p hsa-miR-128-1-5p hsa-miR-128-2-5p hsa-miR-128-3p hsa-miR-1281 hsa-miR-1283 hsa-miR-1284 hsa-miR-1285-3p hsa-miR-1285-5p hsa-miR-1286 hsa-miR-1287-5p hsa-miR-1288-5p hsa-miR-1289 hsa-miR-129-5p hsa-miR-1290 hsa-miR-1291 hsa-miR-1292-3p hsa-miR-1292-5p hsa-miR-1294 hsa-miR-1296-3p hsa-miR-1296-5p hsa-miR-1297 hsa-miR-1301-3p
hsa-miR-1303 hsa-miR-1304-3p hsa-miR-1304-5p hsa-miR-1305 hsa-miR-1306-5p hsa-miR-1307-3p hsa-miR-130a-3p hsa-miR-130a-5p hsa-miR-130b-3p hsa-miR-130b-5p hsa-miR-132-3p hsa-miR-132-5p hsa-miR-1321 hsa-miR-1322 hsa-miR-1323 hsa-miR-1324 hsa-miR-134-3p hsa-miR-1343-3p hsa-miR-1343-5p hsa-miR-135a-3p hsa-miR-135a-5p hsa-miR-135b-3p hsa-miR-135b-5p hsa-miR-136-3p hsa-miR-136-5p
hsa-miR-138-1-3p hsa-miR-138-2-3p hsa-miR-139-3p hsa-miR-139-5p hsa-miR-140-3p hsa-miR-140-5p hsa-miR-141-3p hsa-miR-141-5p hsa-miR-142-3p hsa-miR-142-5p hsa-miR-143-3p hsa-miR-143-5p hsa-miR-144-3p hsa-miR-145-5p hsa-miR-1468-3p hsa-miR-146a-3p hsa-miR-146a-5p hsa-miR-146b-3p hsa-miR-1470 hsa-miR-147a hsa-miR-148a-3p hsa-miR-148a-5p hsa-miR-148b-3p hsa-miR-148b-5p hsa-miR-149-3p
hsa-miR-149-5p hsa-miR-150-3p hsa-miR-150-5p hsa-miR-151a-3p hsa-miR-151a-5p hsa-miR-151b hsa-miR-152-3p hsa-miR-153-3p hsa-miR-153-5p hsa-miR-1537-5p hsa-miR-1538 hsa-miR-154-3p hsa-miR-155-5p hsa-miR-1587 hsa-miR-15a-5p hsa-miR-15b-5p hsa-miR-16-1-3p hsa-miR-16-5p hsa-miR-17-3p hsa-miR-17-5p hsa-miR-181a-3p hsa-miR-181a-5p hsa-miR-181b-5p hsa-miR-181c-5p hsa-miR-181d-5p
hsa-miR-182-5p hsa-miR-1825 hsa-miR-1827 hsa-miR-183-3p hsa-miR-183-5p hsa-miR-184 hsa-miR-185-5p hsa-miR-186-3p hsa-miR-186-5p hsa-miR-188-3p hsa-miR-188-5p hsa-miR-18a-3p hsa-miR-18a-5p hsa-miR-18b-5p hsa-miR-1909-3p hsa-miR-190a-3p hsa-miR-191-5p hsa-miR-1910-3p hsa-miR-1910-5p hsa-miR-1911-3p hsa-miR-1911-5p hsa-miR-1913 hsa-miR-1914-3p hsa-miR-1915-3p hsa-miR-1915-5p
hsa-miR-192-3p hsa-miR-192-5p hsa-miR-193b-3p hsa-miR-193b-5p hsa-miR-194-3p hsa-miR-195-5p hsa-miR-196a-3p hsa-miR-196a-5p hsa-miR-196b-3p hsa-miR-196b-5p hsa-miR-197-3p hsa-miR-1972 hsa-miR-1976 hsa-miR-199a-5p hsa-miR-199b-5p hsa-miR-19a-3p hsa-miR-19b-3p hsa-miR-200a-5p hsa-miR-200b-3p hsa-miR-200b-5p hsa-miR-200c-3p hsa-miR-202-3p hsa-miR-202-5p hsa-miR-203a-3p hsa-miR-203b-5p
hsa-miR-204-3p hsa-miR-204-5p hsa-miR-205-5p hsa-miR-2052 hsa-miR-2053 hsa-miR-2054 hsa-miR-208a-5p hsa-miR-208b-5p hsa-miR-20a-5p hsa-miR-20b-3p hsa-miR-20b-5p hsa-miR-21-3p hsa-miR-21-5p hsa-miR-210-3p hsa-miR-211-3p hsa-miR-211-5p hsa-miR-2113 hsa-miR-2114-5p hsa-miR-2115-5p hsa-miR-2116-3p hsa-miR-2116-5p hsa-miR-2117 hsa-miR-212-3p hsa-miR-212-5p hsa-miR-214-3p
hsa-miR-214-5p hsa-miR-215-3p hsa-miR-215-5p hsa-miR-216a-3p hsa-miR-216a-5p hsa-miR-216b-3p hsa-miR-216b-5p hsa-miR-217-5p hsa-miR-218-2-3p hsa-miR-218-5p hsa-miR-219a-2-3p hsa-miR-219a-5p hsa-miR-219b-3p hsa-miR-22-3p hsa-miR-22-5p hsa-miR-221-3p hsa-miR-221-5p hsa-miR-222-3p hsa-miR-222-5p hsa-miR-223-3p hsa-miR-223-5p hsa-miR-224-3p hsa-miR-224-5p hsa-miR-2276-3p hsa-miR-2276-5p
hsa-miR-2277-3p hsa-miR-2278 hsa-miR-2392 hsa-miR-23a-3p hsa-miR-23a-5p hsa-miR-23b-3p hsa-miR-23b-5p hsa-miR-23c hsa-miR-24-1-5p hsa-miR-24-2-5p hsa-miR-24-3p hsa-miR-2467-3p hsa-miR-2467-5p hsa-miR-25-3p hsa-miR-25-5p hsa-miR-2681-5p hsa-miR-2682-3p hsa-miR-2682-5p hsa-miR-26a-1-3p hsa-miR-26a-2-3p hsa-miR-26a-5p hsa-miR-26b-5p hsa-miR-27a-3p hsa-miR-27b-3p hsa-miR-27b-5p
hsa-miR-2861 hsa-miR-2909 hsa-miR-296-3p hsa-miR-296-5p hsa-miR-297 hsa-miR-298 hsa-miR-299-3p hsa-miR-299-5p hsa-miR-29a-3p hsa-miR-29a-5p hsa-miR-29b-2-5p hsa-miR-29b-3p hsa-miR-29c-3p hsa-miR-300 hsa-miR-301a-3p hsa-miR-301a-5p hsa-miR-301b-3p hsa-miR-301b-5p hsa-miR-302a-3p hsa-miR-302a-5p hsa-miR-302b-3p hsa-miR-302b-5p hsa-miR-302c-3p hsa-miR-302c-5p hsa-miR-302d-3p
hsa-miR-302d-5p hsa-miR-302e hsa-miR-302f hsa-miR-3064-3p hsa-miR-3065-3p hsa-miR-3074-5p hsa-miR-30a-3p hsa-miR-30a-5p hsa-miR-30b-3p hsa-miR-30b-5p hsa-miR-30c-1-3p hsa-miR-30c-2-3p hsa-miR-30c-5p hsa-miR-30d-3p hsa-miR-30d-5p hsa-miR-30e-3p hsa-miR-30e-5p hsa-miR-31-5p hsa-miR-3116 hsa-miR-3119 hsa-miR-3120-3p hsa-miR-3120-5p hsa-miR-3121-3p hsa-miR-3121-5p hsa-miR-3122
hsa-miR-3123 hsa-miR-3124-3p hsa-miR-3125 hsa-miR-3127-3p hsa-miR-3128 hsa-miR-3129-3p hsa-miR-3130-3p hsa-miR-3131 hsa-miR-3133 hsa-miR-3134 hsa-miR-3135b hsa-miR-3136-3p hsa-miR-3137 hsa-miR-3140-3p hsa-miR-3143 hsa-miR-3144-3p hsa-miR-3145-3p hsa-miR-3145-5p hsa-miR-3147 hsa-miR-3148 hsa-miR-3150b-3p hsa-miR-3151-5p hsa-miR-3152-3p hsa-miR-3152-5p hsa-miR-3153
hsa-miR-3154 hsa-miR-3155a hsa-miR-3155b hsa-miR-3156-3p hsa-miR-3156-5p hsa-miR-3157-3p hsa-miR-3157-5p hsa-miR-3158-5p hsa-miR-3160-3p hsa-miR-3160-5p hsa-miR-3162-3p hsa-miR-3162-5p hsa-miR-3163 hsa-miR-3165 hsa-miR-3166 hsa-miR-3167 hsa-miR-3168 hsa-miR-3169 hsa-miR-3170 hsa-miR-3171 hsa-miR-3173-5p hsa-miR-3175 hsa-miR-3177-5p hsa-miR-3178 hsa-miR-3180-5p
hsa-miR-3184-5p hsa-miR-3186-3p hsa-miR-3187-3p hsa-miR-3187-5p hsa-miR-3190-5p hsa-miR-3191-5p hsa-miR-3192-3p hsa-miR-3192-5p hsa-miR-3194-5p hsa-miR-3196 hsa-miR-3197 hsa-miR-3198 hsa-miR-32-3p hsa-miR-32-5p hsa-miR-3202 hsa-miR-320a-3p hsa-miR-320b hsa-miR-320c hsa-miR-320d hsa-miR-320e hsa-miR-323a-3p hsa-miR-323b-3p hsa-miR-324-3p hsa-miR-324-5p hsa-miR-326
hsa-miR-328-3p hsa-miR-328-5p hsa-miR-329-3p hsa-miR-329-5p hsa-miR-330-3p hsa-miR-330-5p hsa-miR-331-3p hsa-miR-331-5p hsa-miR-335-3p hsa-miR-335-5p hsa-miR-337-3p hsa-miR-337-5p hsa-miR-338-3p hsa-miR-339-5p hsa-miR-33a-3p hsa-miR-33a-5p hsa-miR-33b-5p hsa-miR-340-3p hsa-miR-340-5p hsa-miR-342-3p hsa-miR-342-5p hsa-miR-345-3p hsa-miR-346 hsa-miR-34a-5p hsa-miR-34b-3p
hsa-miR-34b-5p hsa-miR-34c-3p hsa-miR-34c-5p hsa-miR-3529-3p hsa-miR-3529-5p hsa-miR-3605-5p hsa-miR-3606-3p hsa-miR-3606-5p hsa-miR-3609 hsa-miR-361-3p hsa-miR-361-5p hsa-miR-3611 hsa-miR-3612 hsa-miR-3613-3p hsa-miR-3614-5p hsa-miR-3616-3p hsa-miR-3617-5p hsa-miR-362-3p hsa-miR-362-5p hsa-miR-3620-3p hsa-miR-3620-5p hsa-miR-3622a-3p hsa-miR-3622a-5p hsa-miR-3622b-3p hsa-miR-3622b-5p
hsa-miR-363-3p hsa-miR-3646 hsa-miR-3648 hsa-miR-3650 hsa-miR-3651 hsa-miR-3652 hsa-miR-3655 hsa-miR-3657 hsa-miR-3658 hsa-miR-3659 hsa-miR-3660 hsa-miR-3662 hsa-miR-3663-3p hsa-miR-3663-5p hsa-miR-3664-3p hsa-miR-3664-5p hsa-miR-3665 hsa-miR-3666 hsa-miR-3667-3p hsa-miR-367-3p hsa-miR-367-5p hsa-miR-3670 hsa-miR-3671 hsa-miR-3672 hsa-miR-3674
hsa-miR-3675-3p hsa-miR-3677-5p hsa-miR-3679-3p hsa-miR-3680-3p hsa-miR-3680-5p hsa-miR-3681-3p hsa-miR-3682-3p hsa-miR-3683 hsa-miR-3685 hsa-miR-3686 hsa-miR-3688-3p hsa-miR-3689a-3p hsa-miR-3689a-5p hsa-miR-3689b-3p hsa-miR-3689b-5p hsa-miR-3689c hsa-miR-3689d hsa-miR-3689e hsa-miR-3689f hsa-miR-3690 hsa-miR-3692-3p hsa-miR-370-3p hsa-miR-370-5p hsa-miR-3714 hsa-miR-371a-5p
hsa-miR-371b-5p hsa-miR-372-3p hsa-miR-372-5p hsa-miR-373-3p hsa-miR-373-5p hsa-miR-374a-5p hsa-miR-374b-3p hsa-miR-374b-5p hsa-miR-374c-3p hsa-miR-374c-5p hsa-miR-375-3p hsa-miR-376a-2-5p hsa-miR-376a-3p hsa-miR-376a-5p hsa-miR-377-3p hsa-miR-377-5p hsa-miR-378a-3p hsa-miR-378a-5p hsa-miR-378b hsa-miR-378c hsa-miR-378d hsa-miR-378e hsa-miR-378f hsa-miR-378g hsa-miR-378h
hsa-miR-378i hsa-miR-378j hsa-miR-379-5p hsa-miR-380-3p hsa-miR-381-3p hsa-miR-382-3p hsa-miR-382-5p hsa-miR-383-3p hsa-miR-383-5p hsa-miR-3907 hsa-miR-3910 hsa-miR-3911 hsa-miR-3913-3p hsa-miR-3913-5p hsa-miR-3914 hsa-miR-3915 hsa-miR-3916 hsa-miR-3918 hsa-miR-3919 hsa-miR-3921 hsa-miR-3922-5p hsa-miR-3925-5p hsa-miR-3926 hsa-miR-3927-3p hsa-miR-3927-5p
hsa-miR-3928-3p hsa-miR-3928-5p hsa-miR-3929 hsa-miR-3934-5p hsa-miR-3935 hsa-miR-3937 hsa-miR-3940-3p hsa-miR-3940-5p hsa-miR-3941 hsa-miR-3942-3p hsa-miR-3943 hsa-miR-3944-5p hsa-miR-3945 hsa-miR-3960 hsa-miR-3974 hsa-miR-3975 hsa-miR-3976 hsa-miR-3977 hsa-miR-3978 hsa-miR-409-3p hsa-miR-410-3p hsa-miR-411-5p hsa-miR-412-3p hsa-miR-421 hsa-miR-422a
hsa-miR-423-3p hsa-miR-423-5p hsa-miR-424-3p hsa-miR-424-5p hsa-miR-425-5p hsa-miR-4251 hsa-miR-4252 hsa-miR-4253 hsa-miR-4255 hsa-miR-4256 hsa-miR-4257 hsa-miR-4258 hsa-miR-4259 hsa-miR-4262 hsa-miR-4264 hsa-miR-4265 hsa-miR-4266 hsa-miR-4267 hsa-miR-4269 hsa-miR-4270 hsa-miR-4271 hsa-miR-4276 hsa-miR-4279 hsa-miR-4282 hsa-miR-4284
hsa-miR-4286 hsa-miR-4289 hsa-miR-429 hsa-miR-4290 hsa-miR-4292 hsa-miR-4293 hsa-miR-4294 hsa-miR-4295 hsa-miR-4296 hsa-miR-4297 hsa-miR-4299 hsa-miR-4301 hsa-miR-4303 hsa-miR-4305 hsa-miR-4306 hsa-miR-4308 hsa-miR-4309 hsa-miR-431-5p hsa-miR-4310 hsa-miR-4311 hsa-miR-4312 hsa-miR-4313 hsa-miR-4314 hsa-miR-4316 hsa-miR-4317
hsa-miR-432-3p hsa-miR-432-5p hsa-miR-4320 hsa-miR-4322 hsa-miR-4324 hsa-miR-4325 hsa-miR-4327 hsa-miR-4328 hsa-miR-4329 hsa-miR-4330 hsa-miR-4421 hsa-miR-4422 hsa-miR-4423-5p hsa-miR-4424 hsa-miR-4425 hsa-miR-4428 hsa-miR-4429 hsa-miR-4430 hsa-miR-4432 hsa-miR-4433a-3p hsa-miR-4433a-5p hsa-miR-4433b-3p hsa-miR-4433b-5p hsa-miR-4434 hsa-miR-4435
hsa-miR-4436b-3p hsa-miR-4436b-5p hsa-miR-4438 hsa-miR-4441 hsa-miR-4443 hsa-miR-4446-3p hsa-miR-4446-5p hsa-miR-4447 hsa-miR-4448 hsa-miR-4450 hsa-miR-4451 hsa-miR-4452 hsa-miR-4453 hsa-miR-4455 hsa-miR-4456 hsa-miR-4457 hsa-miR-4458 hsa-miR-4460 hsa-miR-4463 hsa-miR-4464 hsa-miR-4465 hsa-miR-4466 hsa-miR-4467 hsa-miR-4468 hsa-miR-4469
hsa-miR-4470 hsa-miR-4471 hsa-miR-4472 hsa-miR-4473 hsa-miR-4475 hsa-miR-4476 hsa-miR-4477a hsa-miR-4477b hsa-miR-4478 hsa-miR-448 hsa-miR-4480 hsa-miR-4481 hsa-miR-4482-3p hsa-miR-4484 hsa-miR-4485-3p hsa-miR-4485-5p hsa-miR-4486 hsa-miR-4487 hsa-miR-4488 hsa-miR-4490 hsa-miR-4491 hsa-miR-4492 hsa-miR-4494 hsa-miR-4495 hsa-miR-4496
hsa-miR-4498 hsa-miR-4499 hsa-miR-449a hsa-miR-449b-3p hsa-miR-449b-5p hsa-miR-449c-5p hsa-miR-4500 hsa-miR-4501 hsa-miR-4503 hsa-miR-4504 hsa-miR-4505 hsa-miR-4507 hsa-miR-4508 hsa-miR-4509 hsa-miR-450a-1-3p hsa-miR-450b-3p hsa-miR-450b-5p hsa-miR-4510 hsa-miR-4512 hsa-miR-4514 hsa-miR-4516 hsa-miR-4517 hsa-miR-451b hsa-miR-452-3p hsa-miR-452-5p
hsa-miR-4520-2-3p hsa-miR-4523 hsa-miR-4524a-3p hsa-miR-4524a-5p hsa-miR-4524b-3p hsa-miR-4524b-5p hsa-miR-4525 hsa-miR-4526 hsa-miR-4527 hsa-miR-4528 hsa-miR-4529-3p hsa-miR-4530 hsa-miR-4531 hsa-miR-4533 hsa-miR-4534 hsa-miR-4535 hsa-miR-4537 hsa-miR-4538 hsa-miR-454-3p hsa-miR-455-3p hsa-miR-455-5p hsa-miR-4632-3p hsa-miR-4632-5p hsa-miR-4633-3p hsa-miR-4633-5p
hsa-miR-4635 hsa-miR-4638-5p hsa-miR-4639-3p hsa-miR-4640-5p hsa-miR-4643 hsa-miR-4644 hsa-miR-4645-3p hsa-miR-4646-3p hsa-miR-4646-5p hsa-miR-4648 hsa-miR-4649-3p hsa-miR-4649-5p hsa-miR-4650-3p hsa-miR-4651 hsa-miR-4653-3p hsa-miR-4653-5p hsa-miR-4654 hsa-miR-4655-5p hsa-miR-4656 hsa-miR-4657 hsa-miR-4658 hsa-miR-466 hsa-miR-4660 hsa-miR-4662a-3p hsa-miR-4662a-5p
hsa-miR-4665-5p hsa-miR-4667-3p hsa-miR-4667-5p hsa-miR-4668-3p hsa-miR-4668-5p hsa-miR-4669 hsa-miR-4670-3p hsa-miR-4671-3p hsa-miR-4672 hsa-miR-4675 hsa-miR-4676-3p hsa-miR-4676-5p hsa-miR-4677-3p hsa-miR-4677-5p hsa-miR-4678 hsa-miR-4679 hsa-miR-4680-5p hsa-miR-4682 hsa-miR-4683 hsa-miR-4684-5p hsa-miR-4687-5p hsa-miR-4689 hsa-miR-4690-3p hsa-miR-4690-5p hsa-miR-4691-5p
hsa-miR-4692 hsa-miR-4693-3p hsa-miR-4693-5p hsa-miR-4694-3p hsa-miR-4695-3p hsa-miR-4695-5p hsa-miR-4696 hsa-miR-4697-3p hsa-miR-4697-5p hsa-miR-4698 hsa-miR-4700-3p hsa-miR-4700-5p hsa-miR-4701-5p hsa-miR-4703-3p hsa-miR-4704-5p hsa-miR-4705 hsa-miR-4708-3p hsa-miR-4708-5p hsa-miR-4709-3p hsa-miR-4711-3p hsa-miR-4711-5p hsa-miR-4712-5p hsa-miR-4713-5p hsa-miR-4715-3p hsa-miR-4715-5p
hsa-miR-4716-3p hsa-miR-4716-5p hsa-miR-4717-3p hsa-miR-4718 hsa-miR-4719 hsa-miR-4720-3p hsa-miR-4720-5p hsa-miR-4721 hsa-miR-4722-3p hsa-miR-4722-5p hsa-miR-4723-5p hsa-miR-4724-3p hsa-miR-4725-3p hsa-miR-4725-5p hsa-miR-4726-3p hsa-miR-4726-5p hsa-miR-4727-5p hsa-miR-4728-5p hsa-miR-4731-5p hsa-miR-4733-5p hsa-miR-4735-3p hsa-miR-4735-5p hsa-miR-4736 hsa-miR-4738-3p hsa-miR-4739
hsa-miR-4740-3p hsa-miR-4740-5p hsa-miR-4741 hsa-miR-4742-3p hsa-miR-4743-5p hsa-miR-4744 hsa-miR-4745-3p hsa-miR-4745-5p hsa-miR-4746-3p hsa-miR-4747-5p hsa-miR-4748 hsa-miR-4750-3p hsa-miR-4755-3p hsa-miR-4755-5p hsa-miR-4756-5p hsa-miR-4758-3p hsa-miR-4758-5p hsa-miR-4760-3p hsa-miR-4761-3p hsa-miR-4761-5p hsa-miR-4762-3p hsa-miR-4762-5p hsa-miR-4763-3p hsa-miR-4764-3p hsa-miR-4764-5p
hsa-miR-4766-3p hsa-miR-4766-5p hsa-miR-4767 hsa-miR-4768-3p hsa-miR-4768-5p hsa-miR-4769-5p hsa-miR-4770 hsa-miR-4772-3p hsa-miR-4772-5p hsa-miR-4773 hsa-miR-4774-3p hsa-miR-4774-5p hsa-miR-4775 hsa-miR-4776-3p hsa-miR-4776-5p hsa-miR-4777-3p hsa-miR-4777-5p hsa-miR-4778-3p hsa-miR-4778-5p hsa-miR-4779 hsa-miR-4780 hsa-miR-4781-3p hsa-miR-4782-3p hsa-miR-4784 hsa-miR-4785
hsa-miR-4786-3p hsa-miR-4786-5p hsa-miR-4789-3p hsa-miR-4790-5p hsa-miR-4793-3p hsa-miR-4793-5p hsa-miR-4794 hsa-miR-4795-3p hsa-miR-4796-3p hsa-miR-4797-5p hsa-miR-4798-3p hsa-miR-4799-3p hsa-miR-4799-5p hsa-miR-4802-3p hsa-miR-4804-3p hsa-miR-483-3p hsa-miR-484 hsa-miR-485-3p hsa-miR-485-5p hsa-miR-486-3p hsa-miR-486-5p hsa-miR-487a-3p hsa-miR-488-3p hsa-miR-488-5p hsa-miR-489-3p
hsa-miR-490-3p hsa-miR-491-5p hsa-miR-492 hsa-miR-493-3p hsa-miR-493-5p hsa-miR-494-3p hsa-miR-495-3p hsa-miR-495-5p hsa-miR-496 hsa-miR-497-5p hsa-miR-498-5p hsa-miR-4999-5p hsa-miR-499b-5p hsa-miR-5001-3p hsa-miR-5001-5p hsa-miR-5002-3p hsa-miR-5003-3p hsa-miR-5003-5p hsa-miR-5006-3p hsa-miR-5006-5p hsa-miR-5007-3p hsa-miR-5008-3p hsa-miR-5008-5p hsa-miR-500a-3p hsa-miR-500a-5p
hsa-miR-500b-3p hsa-miR-500b-5p hsa-miR-501-5p hsa-miR-5010-3p hsa-miR-5010-5p hsa-miR-5011-5p hsa-miR-503-5p hsa-miR-504-3p hsa-miR-504-5p hsa-miR-5047 hsa-miR-505-3p hsa-miR-505-5p hsa-miR-506-3p hsa-miR-506-5p hsa-miR-507 hsa-miR-508-3p hsa-miR-508-5p hsa-miR-5089-5p hsa-miR-509-3-5p hsa-miR-5093 hsa-miR-510-3p hsa-miR-510-5p hsa-miR-5100 hsa-miR-511-3p hsa-miR-511-5p
hsa-miR-512-3p hsa-miR-512-5p hsa-miR-513a-3p hsa-miR-513a-5p hsa-miR-513b-3p hsa-miR-513b-5p hsa-miR-513c-3p hsa-miR-513c-5p hsa-miR-514a-5p hsa-miR-514b-5p hsa-miR-515-5p hsa-miR-516a-3p hsa-miR-516b-3p hsa-miR-517-5p hsa-miR-5186 hsa-miR-5188 hsa-miR-5189-3p hsa-miR-5189-5p hsa-miR-518a-5p hsa-miR-518d-5p hsa-miR-518e-5p hsa-miR-518f-3p hsa-miR-518f-5p hsa-miR-5192 hsa-miR-5193
hsa-miR-5194 hsa-miR-5195-3p hsa-miR-5196-3p hsa-miR-5196-5p hsa-miR-5197-3p hsa-miR-519a-3p hsa-miR-519a-5p hsa-miR-519b-3p hsa-miR-519b-5p hsa-miR-519c-3p hsa-miR-519c-5p hsa-miR-519d-3p hsa-miR-519d-5p hsa-miR-519e-5p hsa-miR-520a-3p hsa-miR-520a-5p hsa-miR-520b-3p hsa-miR-520c-3p hsa-miR-520c-5p hsa-miR-520d-3p hsa-miR-520e-3p hsa-miR-520f-3p hsa-miR-520f-5p hsa-miR-520g-3p hsa-miR-520g-5p
hsa-miR-520h hsa-miR-522-3p hsa-miR-522-5p hsa-miR-523-5p hsa-miR-525-5p hsa-miR-526a-5p hsa-miR-526b-3p hsa-miR-526b-5p hsa-miR-527 hsa-miR-532-3p hsa-miR-532-5p hsa-miR-539-3p hsa-miR-539-5p hsa-miR-541-3p hsa-miR-541-5p hsa-miR-542-3p hsa-miR-543 hsa-miR-545-3p hsa-miR-545-5p hsa-miR-548a-3p hsa-miR-548a-5p hsa-miR-548aa hsa-miR-548ab hsa-miR-548ac hsa-miR-548ad-3p
hsa-miR-548ad-5p hsa-miR-548ae-3p hsa-miR-548ae-5p hsa-miR-548ah-3p hsa-miR-548ah-5p hsa-miR-548aj-3p hsa-miR-548aj-5p hsa-miR-548ak hsa-miR-548am-3p hsa-miR-548am-5p hsa-miR-548an hsa-miR-548ao-5p hsa-miR-548ap-3p hsa-miR-548ap-5p hsa-miR-548aq-3p hsa-miR-548aq-5p hsa-miR-548ar-3p hsa-miR-548ar-5p hsa-miR-548as-3p hsa-miR-548as-5p hsa-miR-548at-3p hsa-miR-548at-5p hsa-miR-548au-5p hsa-miR-548av-3p hsa-miR-548av-5p
hsa-miR-548aw hsa-miR-548ax hsa-miR-548ay-3p hsa-miR-548ay-5p hsa-miR-548az-3p hsa-miR-548az-5p hsa-miR-548b-3p hsa-miR-548b-5p hsa-miR-548bb-3p hsa-miR-548bb-5p hsa-miR-548c-3p hsa-miR-548c-5p hsa-miR-548d-3p hsa-miR-548d-5p hsa-miR-548e-3p hsa-miR-548e-5p hsa-miR-548f-3p hsa-miR-548f-5p hsa-miR-548g-3p hsa-miR-548g-5p hsa-miR-548h-3p hsa-miR-548h-5p hsa-miR-548i hsa-miR-548j-3p hsa-miR-548j-5p
hsa-miR-548k hsa-miR-548l hsa-miR-548m hsa-miR-548n hsa-miR-548o-3p hsa-miR-548o-5p hsa-miR-548p hsa-miR-548q hsa-miR-548s hsa-miR-548t-3p hsa-miR-548t-5p hsa-miR-548u hsa-miR-548w hsa-miR-548x-3p hsa-miR-548x-5p hsa-miR-548y hsa-miR-548z hsa-miR-550a-3-5p hsa-miR-550a-5p hsa-miR-550b-2-5p hsa-miR-550b-3p hsa-miR-551b-3p hsa-miR-551b-5p hsa-miR-552-3p hsa-miR-552-5p
hsa-miR-553 hsa-miR-555 hsa-miR-556-5p hsa-miR-557 hsa-miR-5571-5p hsa-miR-558 hsa-miR-5581-3p hsa-miR-5581-5p hsa-miR-5582-3p hsa-miR-5583-5p hsa-miR-5584-3p hsa-miR-5585-5p hsa-miR-5586-3p hsa-miR-5586-5p hsa-miR-5587-3p hsa-miR-5588-3p hsa-miR-5588-5p hsa-miR-5589-3p hsa-miR-5589-5p hsa-miR-559 hsa-miR-5590-3p hsa-miR-561-3p hsa-miR-562 hsa-miR-564 hsa-miR-567
hsa-miR-5680 hsa-miR-5681b hsa-miR-5683 hsa-miR-5684 hsa-miR-5685 hsa-miR-5687 hsa-miR-5688 hsa-miR-5689 hsa-miR-5690 hsa-miR-5691 hsa-miR-5692a hsa-miR-5693 hsa-miR-5695 hsa-miR-5696 hsa-miR-5697 hsa-miR-5698 hsa-miR-5699-3p hsa-miR-570-3p hsa-miR-5701 hsa-miR-5703 hsa-miR-574-5p hsa-miR-575 hsa-miR-576-3p hsa-miR-576-5p hsa-miR-578
hsa-miR-5787 hsa-miR-579-3p hsa-miR-580-3p hsa-miR-581 hsa-miR-582-3p hsa-miR-582-5p hsa-miR-583 hsa-miR-584-5p hsa-miR-586 hsa-miR-587 hsa-miR-588 hsa-miR-590-3p hsa-miR-592 hsa-miR-593-3p hsa-miR-593-5p hsa-miR-596 hsa-miR-597-5p hsa-miR-603 hsa-miR-605-5p hsa-miR-607 hsa-miR-6073 hsa-miR-6075 hsa-miR-6077 hsa-miR-6079 hsa-miR-608
hsa-miR-6081 hsa-miR-6086 hsa-miR-6088 hsa-miR-6089 hsa-miR-609 hsa-miR-610 hsa-miR-612 hsa-miR-6124 hsa-miR-6127 hsa-miR-6128 hsa-miR-6129 hsa-miR-6130 hsa-miR-6131 hsa-miR-6132 hsa-miR-6133 hsa-miR-6134 hsa-miR-615-3p hsa-miR-616-3p hsa-miR-616-5p hsa-miR-6165 hsa-miR-619-5p hsa-miR-620 hsa-miR-621 hsa-miR-622 hsa-miR-623
hsa-miR-624-3p hsa-miR-624-5p hsa-miR-625-5p hsa-miR-626 hsa-miR-627-3p hsa-miR-628-3p hsa-miR-629-3p hsa-miR-630 hsa-miR-633 hsa-miR-635 hsa-miR-636 hsa-miR-637 hsa-miR-640 hsa-miR-641 hsa-miR-642a-3p hsa-miR-642a-5p hsa-miR-642b-3p hsa-miR-644a hsa-miR-646 hsa-miR-648 hsa-miR-6499-3p hsa-miR-6499-5p hsa-miR-650 hsa-miR-6500-3p hsa-miR-6500-5p
hsa-miR-6501-3p hsa-miR-6501-5p hsa-miR-6502-3p hsa-miR-6503-3p hsa-miR-6503-5p hsa-miR-6504-3p hsa-miR-6506-3p hsa-miR-6506-5p hsa-miR-6507-3p hsa-miR-6507-5p hsa-miR-6509-3p hsa-miR-6509-5p hsa-miR-651-3p hsa-miR-6510-5p hsa-miR-6511a-3p hsa-miR-6511a-5p hsa-miR-6511b-3p hsa-miR-6512-3p hsa-miR-6513-3p hsa-miR-6513-5p hsa-miR-6514-3p hsa-miR-6514-5p hsa-miR-6515-3p hsa-miR-6515-5p hsa-miR-6516-3p
hsa-miR-6516-5p hsa-miR-652-3p hsa-miR-653-5p hsa-miR-654-3p hsa-miR-654-5p hsa-miR-655-3p hsa-miR-656-3p hsa-miR-657 hsa-miR-659-3p hsa-miR-659-5p hsa-miR-660-3p hsa-miR-660-5p hsa-miR-661 hsa-miR-663a hsa-miR-663b hsa-miR-664a-5p hsa-miR-664b-3p hsa-miR-665 hsa-miR-668-3p hsa-miR-670-3p hsa-miR-671-5p hsa-miR-6715a-3p hsa-miR-6715b-5p hsa-miR-6718-5p hsa-miR-6719-3p
hsa-miR-6720-5p hsa-miR-6721-5p hsa-miR-6722-3p hsa-miR-6722-5p hsa-miR-6724-5p hsa-miR-6726-3p hsa-miR-6727-3p hsa-miR-6728-5p hsa-miR-6729-3p hsa-miR-6729-5p hsa-miR-6730-3p hsa-miR-6730-5p hsa-miR-6731-5p hsa-miR-6732-3p hsa-miR-6732-5p hsa-miR-6733-5p hsa-miR-6734-3p hsa-miR-6734-5p hsa-miR-6735-5p hsa-miR-6736-3p hsa-miR-6737-3p hsa-miR-6738-3p hsa-miR-6738-5p hsa-miR-6739-5p hsa-miR-6740-5p
hsa-miR-6741-3p hsa-miR-6741-5p hsa-miR-6742-3p hsa-miR-6742-5p hsa-miR-6744-5p hsa-miR-6746-3p hsa-miR-6746-5p hsa-miR-6747-3p hsa-miR-6748-3p hsa-miR-6748-5p hsa-miR-6749-3p hsa-miR-675-5p hsa-miR-6750-3p hsa-miR-6751-3p hsa-miR-6751-5p hsa-miR-6752-3p hsa-miR-6752-5p hsa-miR-6753-5p hsa-miR-6754-3p hsa-miR-6754-5p hsa-miR-6755-3p hsa-miR-6756-3p hsa-miR-6756-5p hsa-miR-6757-5p hsa-miR-6758-3p
hsa-miR-6758-5p hsa-miR-6759-3p hsa-miR-6759-5p hsa-miR-676-5p hsa-miR-6760-3p hsa-miR-6760-5p hsa-miR-6761-5p hsa-miR-6762-3p hsa-miR-6764-5p hsa-miR-6765-3p hsa-miR-6765-5p hsa-miR-6766-3p hsa-miR-6766-5p hsa-miR-6767-3p hsa-miR-6769a-3p hsa-miR-6769a-5p hsa-miR-6769b-5p hsa-miR-6770-5p hsa-miR-6771-3p hsa-miR-6771-5p hsa-miR-6772-5p hsa-miR-6773-3p hsa-miR-6773-5p hsa-miR-6774-5p hsa-miR-6775-3p
hsa-miR-6776-5p hsa-miR-6777-3p hsa-miR-6777-5p hsa-miR-6778-3p hsa-miR-6778-5p hsa-miR-6779-5p hsa-miR-6780a-3p hsa-miR-6780a-5p hsa-miR-6780b-3p hsa-miR-6780b-5p hsa-miR-6781-3p hsa-miR-6781-5p hsa-miR-6782-5p hsa-miR-6783-3p hsa-miR-6783-5p hsa-miR-6784-3p hsa-miR-6785-3p hsa-miR-6785-5p hsa-miR-6787-3p hsa-miR-6788-3p hsa-miR-6788-5p hsa-miR-6790-3p hsa-miR-6790-5p hsa-miR-6791-3p hsa-miR-6791-5p
hsa-miR-6792-3p hsa-miR-6792-5p hsa-miR-6793-3p hsa-miR-6793-5p hsa-miR-6794-3p hsa-miR-6794-5p hsa-miR-6795-5p hsa-miR-6796-3p hsa-miR-6796-5p hsa-miR-6797-5p hsa-miR-6798-5p hsa-miR-6799-3p hsa-miR-6799-5p hsa-miR-6800-5p hsa-miR-6801-3p hsa-miR-6801-5p hsa-miR-6802-3p hsa-miR-6802-5p hsa-miR-6803-5p hsa-miR-6804-3p hsa-miR-6804-5p hsa-miR-6805-3p hsa-miR-6805-5p hsa-miR-6806-3p hsa-miR-6806-5p
hsa-miR-6807-3p hsa-miR-6807-5p hsa-miR-6808-3p hsa-miR-6808-5p hsa-miR-6809-3p hsa-miR-6809-5p hsa-miR-6810-3p hsa-miR-6811-3p hsa-miR-6813-3p hsa-miR-6814-5p hsa-miR-6816-3p hsa-miR-6817-3p hsa-miR-6818-3p hsa-miR-6818-5p hsa-miR-6819-3p hsa-miR-6821-3p hsa-miR-6821-5p hsa-miR-6823-5p hsa-miR-6825-5p hsa-miR-6827-3p hsa-miR-6827-5p hsa-miR-6828-5p hsa-miR-6829-3p hsa-miR-6829-5p hsa-miR-6830-3p
hsa-miR-6831-5p hsa-miR-6832-3p hsa-miR-6832-5p hsa-miR-6833-3p hsa-miR-6834-3p hsa-miR-6834-5p hsa-miR-6835-3p hsa-miR-6835-5p hsa-miR-6836-3p hsa-miR-6836-5p hsa-miR-6837-3p hsa-miR-6838-3p hsa-miR-6838-5p hsa-miR-6839-3p hsa-miR-6839-5p hsa-miR-6840-3p hsa-miR-6842-5p hsa-miR-6843-3p hsa-miR-6844 hsa-miR-6845-3p hsa-miR-6847-3p hsa-miR-6848-3p hsa-miR-6849-3p hsa-miR-6851-3p hsa-miR-6851-5p
hsa-miR-6852-5p hsa-miR-6854-5p hsa-miR-6855-5p hsa-miR-6856-5p hsa-miR-6858-3p hsa-miR-6858-5p hsa-miR-6859-5p hsa-miR-6860 hsa-miR-6861-3p hsa-miR-6862-3p hsa-miR-6862-5p hsa-miR-6864-3p hsa-miR-6865-3p hsa-miR-6866-3p hsa-miR-6867-3p hsa-miR-6867-5p hsa-miR-6868-3p hsa-miR-6868-5p hsa-miR-6869-3p hsa-miR-6869-5p hsa-miR-6870-3p hsa-miR-6870-5p hsa-miR-6871-3p hsa-miR-6872-3p hsa-miR-6873-3p
hsa-miR-6873-5p hsa-miR-6874-3p hsa-miR-6874-5p hsa-miR-6875-3p hsa-miR-6875-5p hsa-miR-6876-3p hsa-miR-6876-5p hsa-miR-6877-3p hsa-miR-6878-5p hsa-miR-6879-3p hsa-miR-6879-5p hsa-miR-6880-5p hsa-miR-6881-3p hsa-miR-6882-3p hsa-miR-6883-3p hsa-miR-6883-5p hsa-miR-6884-3p hsa-miR-6884-5p hsa-miR-6885-3p hsa-miR-6885-5p hsa-miR-6886-3p hsa-miR-6887-3p hsa-miR-6887-5p hsa-miR-6888-3p hsa-miR-6888-5p
hsa-miR-6889-3p hsa-miR-6889-5p hsa-miR-6890-3p hsa-miR-6892-3p hsa-miR-6893-3p hsa-miR-6893-5p hsa-miR-6894-5p hsa-miR-6895-3p hsa-miR-6895-5p hsa-miR-7-1-3p hsa-miR-7-2-3p hsa-miR-7-5p hsa-miR-708-5p hsa-miR-7106-3p hsa-miR-7106-5p hsa-miR-7107-5p hsa-miR-7108-3p hsa-miR-7108-5p hsa-miR-7109-5p hsa-miR-711 hsa-miR-7110-3p hsa-miR-7110-5p hsa-miR-7111-3p hsa-miR-7111-5p hsa-miR-7112-3p
hsa-miR-7112-5p hsa-miR-7113-5p hsa-miR-7114-5p hsa-miR-7150 hsa-miR-7151-3p hsa-miR-7152-5p hsa-miR-7154-3p hsa-miR-7155-3p hsa-miR-7155-5p hsa-miR-7156-3p hsa-miR-7157-3p hsa-miR-7157-5p hsa-miR-7158-5p hsa-miR-7159-3p hsa-miR-7160-3p hsa-miR-7160-5p hsa-miR-7161-5p hsa-miR-7162-3p hsa-miR-7162-5p hsa-miR-744-3p hsa-miR-744-5p hsa-miR-7515 hsa-miR-758-3p hsa-miR-758-5p hsa-miR-759
hsa-miR-760 hsa-miR-762 hsa-miR-764 hsa-miR-765 hsa-miR-766-3p hsa-miR-766-5p hsa-miR-769-3p hsa-miR-769-5p hsa-miR-770-5p hsa-miR-7703 hsa-miR-7705 hsa-miR-7843-5p hsa-miR-7844-5p hsa-miR-7845-5p hsa-miR-7847-3p hsa-miR-7849-3p hsa-miR-7850-5p hsa-miR-7851-3p hsa-miR-7852-3p hsa-miR-7853-5p hsa-miR-7856-5p hsa-miR-7976 hsa-miR-7977 hsa-miR-8054 hsa-miR-8055
hsa-miR-8057 hsa-miR-8059 hsa-miR-8062 hsa-miR-8063 hsa-miR-8064 hsa-miR-8065 hsa-miR-8066 hsa-miR-8068 hsa-miR-8070 hsa-miR-8072 hsa-miR-8073 hsa-miR-8077 hsa-miR-8079 hsa-miR-8082 hsa-miR-8083 hsa-miR-8085 hsa-miR-8087 hsa-miR-8089 hsa-miR-8485 hsa-miR-873-3p hsa-miR-873-5p hsa-miR-874-3p hsa-miR-874-5p hsa-miR-875-5p hsa-miR-876-5p
hsa-miR-877-3p hsa-miR-877-5p hsa-miR-885-5p hsa-miR-887-5p hsa-miR-888-5p hsa-miR-889-3p hsa-miR-889-5p hsa-miR-891a-3p hsa-miR-891b hsa-miR-892a hsa-miR-892c-3p hsa-miR-892c-5p hsa-miR-9-5p hsa-miR-922 hsa-miR-92a-1-5p hsa-miR-92a-2-5p hsa-miR-92a-3p hsa-miR-92b-3p hsa-miR-92b-5p hsa-miR-93-5p hsa-miR-933 hsa-miR-936 hsa-miR-938 hsa-miR-939-3p hsa-miR-939-5p
hsa-miR-940 hsa-miR-942-3p hsa-miR-943 hsa-miR-95-5p hsa-miR-9500 hsa-miR-96-3p hsa-miR-96-5p hsa-miR-98-5p hsa-miR-99a-3p hsa-miR-99a-5p hsa-miR-99b-3p
